developmental growth involved in morphogenesis
Danio rerio, ZFIN single-gene phenotypes, by affected structure or process

The increase in size or mass of an anatomical structure that contributes to the structure attaining its shape.

Identifier: GO:0060560
Synonyms: differential growth
Parent terms: is a developmental growth; part of anatomical structure morphogenesis
Child terms with annotated genes: axis elongation (61); optic vesicle elongation (1); unidimensional cell growth (1); collateral sprouting (8); neuron projection extension (42)
Aspect: biological process

Genes whose perturbation gives this phenotype (1):
- pdlim7 (PDZ and LIM domain 7): (disrupted) WT + MO4-pdlim7 ZDB-PUB-091120-30; (disrupted) WT + MO3-pdlim7 ZDB-PUB-091120-30

Further genes annotated to more specific terms (109):
nos1, porcn, plxna3, cdx4, smn1, vangl2, ppp1r12a, rtn4r, kcnh1a, yob, stk25a, dvl3a, tax1bp3, rpl22l1, asah1b, col19a1, loe, ctnnd1, prickle1b, mfn2, fus, bln, metap2b, rtn4a, ist1,
fam53b, gon4lb, ap2a1, ppp1cb, kcnh1b, smad2, smad4a, ncam1b, ror2, cfl1, katna1, wnt11f2, emx3, rnf25, boc, lurap1, olfm2a, bbs1, cln3, acvr1l, scrib, wnt5b, lamc1, snai1b, trarg1a,
rhoab, spast, musk, prickle1a, nrp1a, mkks, kif15, tot, sema5a, gas7a, hnrnpr, pigp, neurog1, eaf2, mkn, ppp1cbl, tmem59l, mapk8ip3, tncb, cxcr4b, tps, gpc4, bmp2b, ncam1a, ap1s1,
def6a, ndr2, zic3, dhfr, traf4a, ankrd6b, cbsb, cthrc1a, ryk, zeb2b, nphp3, robo2, akap12b, tardbpb, prdm14, eaf1, igf2b, dact2, gle1, cspg4, usp38, dcn, igf2a, cdh2, grna,
syne2b, rgd, tmem67, dvl2, bbs4, col6a3, med12, rgs3a, tppp2
